Dendritic cells, Cerebrospinal fluid
Homo sapiens, singleCellBase

Subtypes: Myeloid dendritic cells (MDCS); Monocyte-derived dendritic cells; Plasmacytoid dendritic cells
Papers: Integrated single cell analysis of blood and cerebrospinal fluid leukocytes in multiple sclerosis | A pathogenic and clonally expanded B cell transcriptome in active multiple sclerosis
Tissue: Cerebrospinal fluid

Markers, PMID 31937773 (1):
XK

Markers, PMID 31937773 (1):
- XK (X-linked Kx blood group antigen, Kell and VPS13A binding protein)

Markers, PMID 32859762 (2):
- CST3 (cystatin C)
- FCER1A (Fc epsilon receptor Ia)

Markers, PMID 32859762 (4):
- CST3 (cystatin C)
- FCGR3A (Fc gamma receptor IIIa)
- LILRA4 (leukocyte immunoglobulin like receptor A4)
- MS4A7 (membrane spanning 4-domains A7)

Markers, PMID 32859762 (1):
LILRA4
